GO term: membrane attack complex
Species: Rattus norvegicus
Database: Gene Ontology annotations
Description: A protein complex produced by sequentially activated components of the complement cascade inserted into a target cell membrane and forming a pore leading to cell lysis via ion and water flow.
Identifier: GO:0005579
Synonyms: MAC; TCC; terminal complement complex
Parent terms: is a pore complex; is a plasma membrane protein complex
Aspect: cellular component
Evidence codes: IBA biological aspect of ancestor; IEA electronic annotation; ISO sequence orthology; ISS sequence or structural similarity

Genes annotated directly (7):
- C6 (complement C6): part of, IEA; IBA; ISO
- C8a (complement C8 alpha chain): part of, IEA; IBA; ISO
- C5 (complement C5): part of, ISS; ISO
- C9 (complement C9): part of, IEA; ISS; IBA; ISO
- C8g (complement C8 gamma chain): part of, IEA; ISO
- C7 (complement C7): part of, IEA; ISO
- C8b (complement C8 beta chain): part of, IEA; ISS; IBA; ISO
